TG(18:1(11Z)/16:1(9Z)/18:1(9Z))[iso6]
Homo sapiens, Harmonizome dataset HMDB Metabolites of Enzymes

Link: http://www.hmdb.ca/metabolites/HMDB10443
Set type: metabolite
Association: protein-metabolite associations by manual literature curation
Measurement: association by literature curation

Genes (26):
- MOGAT3 (monoacylglycerol O-acyltransferase 3)
- DGAT1 (diacylglycerol O-acyltransferase 1)
- LIPE (lipase E, hormone sensitive type)
- MOGAT1 (monoacylglycerol O-acyltransferase 1)
- APOC2 (apolipoprotein C2)
- LIPG (lipase G, endothelial type)
- DGAT2 (diacylglycerol O-acyltransferase 2)
- LIPC (lipase C, hepatic type)
- PNLIP (pancreatic lipase)
- GPAT3 (glycerol-3-phosphate acyltransferase 3)
- PLB1 (phospholipase B1)
- PNPLA3 (patatin like domain 3, 1-acylglycerol-3-phosphate O-acyltransferase)
- P4HB (prolyl 4-hydroxylase subunit beta)
- CES1 (carboxylesterase 1)
- PNPLA4 (patatin like domain 4, phospholipase and triacylglycerol lipase)
- MTTP (microsomal triglyceride transfer protein)
- MOGAT2 (monoacylglycerol O-acyltransferase 2)
- PLIN4 (perilipin 4)
- CEL (carboxyl ester lipase)
- MGLL (monoglyceride lipase)
- PNLIPRP2 (pancreatic lipase related protein 2 (gene/pseudogene))
- PNLIPRP1 (pancreatic lipase related protein 1)
- LPL (lipoprotein lipase)
- LIPF (lipase F, gastric type)
- PNPLA2 (patatin like domain 2, triacylglycerol lipase)
- PNLIPRP3 (pancreatic lipase related protein 3)
